Factor: Elys (elys) (part 1 of 2)
Species: Drosophila melanogaster
Database: GTRD 18.06
Method: at least one ChIP-seq meta-cluster of the factor in the promoter, -1000 to +100 bp from the transcription start site

Bound genes (5857):
MED26, Dus2, lncRNA:CR45463, yata, CG7218, NLaz, stg, CG15099, Sec24CD, CG31550, nsl1, otu, sol, Magi, Nrt, Arpc1, enok, Dci, CG12608, pre-mod(mdg4)-H, Agpat4, D19B, CG4593, CG34308, Rtnl2,
CG5973, Sin1, CG13560, CG9902, CG32599, PLCXD, Gapdh2, Naa60, fipi, CG2182, DNAlig1, RabGGTa, fok, Sbf, Ilk, CG8414, smg, spdi, MED6, CG17385, CG45049, Ask1, Arp2, Vha26, Non3,
unc79, CG42516, mRpS16, yip2, mir-4910, H15, CG5500, pasi1, CG17294, asRNA:CR45008, CG9044, CG3436, CG11444, CG12025, CG8176, Ypel, Prtl99C, CG11141, Glg1, mop, CG31633, CG1902, CG32708, PVRAP, hrg,
CG13014, RpL36, CG13920, fmt, CG10959, Gycbeta100B, e(r), CG2017, CG5567, CG33096, CG30349, Ald1, CG30338, sun, asRNA:CR44807, Rrp47, CG9855, DppIII, CG9922, CG10466, DCTN3-p24, Dif, Jarid2, Pgam5, l(1)G0320,
CG3009, Ced-12, mir-4918, pigeon, Sumo, koi, asRNA:CR44982, Ubc7, CG14292, ICA69, CCT7, Noc2, Mob2, CG13894, Uba1, CG14907, CG1532, FBgn0266421, Cog4, baf, p130CAS, Yip1d1, FBgn0037636, mRpS34, Muted,
Pdk, Pex16, aux, Dys, lncRNA:CR44172, Prp4k, beat-IIIc, ssp, mir-4977, CG14762, kri, FoxK, CG14893, RpL13, CG9067, CG2694, fs(2)ltoPP43, CPT2, asRNA:CR44375, FBgn0031821, CG18343, smo, CG8891, CG6961, CG7879,
CG5653, Sps1, Nf1, ATbp, CG7369, Sema2a, Tim10, Tip60, PIG-O, CycA, FBgn0033465, Ripalpha, CG13949, CG42724, PIG-Wb, loaf, CG32112, Mon1, Targ3, Usp39, lncRNA:CR44299, cyc, Wdfy2, CG6659, Ide,
CG10068, Tmf, CG42699, Vti1a, Rrp5, CG42568, Prosbeta7, Spt6, GIIIspla2, D12, CG11815, CG15465, sdt, LIMK1, Pph13, Actn, nop5, CG7903, CG14641, Rb97D, beta4GalT7, CG43732, Secp43, prg, asRNA:CR44179,
MBD-R2, Shab, Rrp6, CG31626, CASK, Sac1, FBgn0029082, CG15097, TAF1B, CG43229, CG12576, mir-8, Seipin, CG10283, CG11474, ec, pho, Obp99b, Gprk1, Corin, CG5641, Pep, CG7430, CG12814, PIG-Wa,
eIF2beta, Nurf-38, kra, lncRNA:CR44994, CG9706, caz, lncRNA:CR43958, Mur11Da, olf413, Tbc1d22, lost, Traf6, mir-4981, Pp1alpha-96A, Cbl, mRpL2, trem, mri, Nagk, CG32195, CG13766, CG30059, mRpL39, l(3)mbt, Mrtf,
CG34213, mir-3641, CG41378, Nup154, kairos, tadr, Hr51, CG45086, CG7950, CG34133, CG42340, CheB93b, SP1173, CG4592, CG17230, CG14971, beag, agt, STUB1, TrpRS, CG9915, FBgn0053199, Gfat2, pb, CG9346,
lncRNA:CR44978, CG15561, ATP6AP2, CG4645, Pkc98E, CG5767, Rho1, CG11309, Srp68, alpha-Man-Ib, Lrch, RpL35, asl, CG2224, Mnt, lncRNA:CR45298, CadN, Rop, CG10512, rswl, Pde11, CG12341, wash, CG3408, CG6066,
CG30423, Piezo, CG14711, Pfas, CG32225, eys, Regnase-1, mRpL23, CG31549, AP-1gamma, PolZ1, pre-mod(mdg4)-AA, lncRNA:CR43911, mir-4955, CG11771, Pdcd4, Tab2, bwa, Polr2F, mRpL52, Rcd4, CR42875, angel, Ak1, Suv3,
CG13912, CG8312, Indy, CG18135, CG2218, pan, MsR1, Stacl, lncRNA:CR44763, Orai, Rpn1, ssp2, snoRNA:2R:9445410, CG14434, CG10383, SCaMC, mahj, Tsp39D, CG9004, RfC38, bmm, CG11986, CG6550, CG14635, INPP5E,
Acsl, CG8545, PGAP2, FBgn0035707, tef, brun, CG34106, CG8301, snoRNA:U49:66Db, CG8490, ave, CG6479, NaCP60E, CG8861, san, Pus10, Npc2b, TfIIFbeta, Sem1, CG44194, f-cup, Spc105R, Apl, CG2887, sofe,
CG8460, Tmem131, Mcm7, Dcp-1, CG10222, Tailor, ova, d4, CG30380, rg, sim, CG11737, sau, Ace, Tcs3, lsn, CG9921, mthl9, Ptx1, ND-ACP, CG5886, Ercc1, RanGAP, CG13654, Ptp10D,
CG1307, CG1074, r, CG8837, Gmap, CG14795, Kmn2, CG3566, Hat1, CalpA, Rpt4, Non2, Nep7, Alg1, asRNA:CR42871, CG10375, CG10866, mip120, EndoGI, ATPsynG, kuz, mrj, CG4984, CG14995, Dpy-30L1,
Mpc1, shn, Taf6, MED23, 14-3-3zeta, Polr2C, 4E-T, CG1671, hdm, Srp54, skl, otk, CG15803, Naprt, CG15083, Prip, neur, CG41128, CG33792, mib1, Patronin, CG31650, bip1, pigs, cue,
lncRNA:CR44619, Mcm2, cold, Cmpk, NKAIN, CG4293, Phb1, CG4269, Madm, snoRNA:Or-aca2, blot, CG15536, uri, Nos, shv, Sxl, Tm1, CG43737, CG16972, sens-2, ATPCL, CG34384, DMAP1, OXA1L, GlyRS,
CG15528, CG15916, Dph2, CG9380, sloth2, lncRNA:CR43995, CG6878, FBgn0044510, pck, CG33791, tacc, CG32700, SMSr, CG6470, CG42374, FucTA, mRNA-cap, CG1607, RhoGAP100F, kek3, Naa30A, Rad1, CG8152, Pka-R2, CG9636,
yem, lncRNA:CR44679, tRNA:Ser-TGA-2-1, path, nbs, ClpX, stnA, Mccc1, HERC2, CG32944, Stlk, Syx1A, Tbp, twin, CG12848, Sam-S, Mob4, 7B2, asRNA:CR43933, Rpt6, EndoB, CG7878, Pex1, Ndc80, CG7546,
mam, CG32407, Alas, CG11927, mir-11182, CG9986, prel, Srp14, Apc2, CG12362, CalpB, RpS10a, Kaz, Prx2, Eip78C, Upf1, Fkbp59, Ca-alpha1D, Hmgcr, Fit2, tow, eIF3i, GatA, tRNA:Ala-TGC-1-1, boca,
pall, CG31760, Caf1-105, Vml, FBgn0052226, CG45085, Sys1, CG4610, Mnr, Nelf-E, CG5196, RyR, UQCR-11, Lgr4, SrpRbeta, Trf2, 2mit, Nxt1, CG10194, MED8, CG4281, Nelf-A, Plc21C, Atf6, Vps26,
l(3)mbn, CG46244, Rrp46, Gpdh1, HisRS, Ctr1B, MED31, LSm1, Su(var)2-10, stnB, CG33672, Tim9b, CG7990, Hrb98DE, Spf30, Egfr, CG1703, elB, CG11109, Mnn1, Pbp49, Gbeta76C, Synj, l(2)10685, eIF3g1,
CG2186, Mhcl, CG13601, lncRNA:CR44284, CG15760, Gug, cv-2, tefu, snoRNA:Me28S-G980, Trf, Syt12, CG17343, CG5273, Vps16A, lncRNA:CR44032, Myo81F, Snp, Ctu2, CG1542, FBgn0261381, Josd, Kyat, Usp10, sgg, CG31729,
sw, scu, kmr, Nt5c, lncRNA:CR43837, Cog1, CG42700, Tina-1, Cyp1, Sh, enc, lncRNA:CR45363, zda, CG2698, Arf1, CG6153, lncRNA:CR44895, ChLD3, RpS2, CG16989, CG8765, CG5250, CG4646, DCTN4-p62, CG9799,
CG30120, msl-1, Rbp1-like, Shc, ca, Ufc1, Mapmodulin, IntS3, CG4186, fy, nac, Fdh, RpL3, Ant2, CG3638, CG6962, Lnk, mRpS11, CG7639, GCS1, Top1, CG4679, Sur-8, mEFTs, lncRNA:CR45422,
TBC1D16, asRNA:CR45928, CG31122, Pink1, wus, fl(2)d, CG3732, btz, beat-Ib, CG3257, cdm, CG31041, lva, Sec24AB, Gabat, CG12617, Atg16, p53, slv, CG5921, CG10395, alpha-Man-IIa, NHP2, ush, CG5327,
BckdhA, Vha100-2, Nup358, mesh, atl, Trs23, VhaAC39-1, csul, mRpL10, CG13743, CG11095, CG6788, Prosalpha4, CG9368, Arpc5, EMC2B, Coq2, CG8677, snoRNA:Me28S-U3344a, cpa, Lsm12a, ReepB, Polr1A, TBC1D23, CG5757,
CG11695, mir-2501, CG6707, CG3511, Myb, Cnot4, GABA-B-R3, CG3527, Boot, CG14645, Pgm1, CG31957, Glo1, CG10011, crq, eIF5, CycH, Sec20, CG14314, siz, PIG-H, Scr, Agps, CG3847, fh,
CG5498, Ubc2, thr, pbl, jim, bsh, mrva, vsg, CG1598, Ndf, TP53INP, qtc, mir-995, CG8173, CG4025, Liprin-gamma, CG13921, Mst36Fa, CG10939, Sce, pre-mod(mdg4)-Z, pcx, LTV1, CG42837, msi,
MCTS1, Nubp2, IFT52, hrm, CG7650, CG34136, mRpL48, osa, CG11983, CG7394, Npc1a, TBC1D5, Asx, CG1792, Glos, Vha16-1, alpha-PheRS, step, CG12605, mthl2, Galphaq, Chmp1, Su(var)205, CG14408, MsrA,
lmgB, CG3702, HipHop, kud, Polr1F, CG8001, CG3703, TyrRS-m, kin17, CG16903, Kul, CG6321, Rel, U3-55K, CG17776, Spred, Cpr, Ns1, Mkrn1, CG17598, CG42450, CG3407, Ada, lncRNA:CR44415, CG33095,
CG2747, CG33453, CG10600, CG12024, lbk, shg, CG4854, mRpL44, mRpL35, CG9806, kune, CG6154, asRNA:CR45868, CG14879, GlcAT-I, CG12912, Toll-6, CG11590, tral, Rpt1, Top3alpha, E5, Calr, CG14810, Moe,
mRpL11, CG42784, Claspin, mRpL33, Osi2, CG7737, eIF3f1, Nup54, CG15701, gb, Hmgs, lncRNA:CR44068, Ip6k, Pal1, eIF4E6, Dpm1, CG18766, Arms, CG8642, tos, CG1090, GABA-B-R1, CG13108, htk, rnh1,
G9a, kn, Nup44A, Rfx, Rsbp15, Bdbt, CG3065, CG8661, Cyp6a22, CG11710, papi, Ktl, Ak2, CG9098, Nipped-A, CG16854, Trmt61, lncRNA:CR44712, aurA, NSD, glec, CrebB, Grip84, RNASEK, SCCRO4,
BCL7-like, stck, Wdr92, CG31211, Uros1, WRNexo, hwt, Pym, MED15, CG1416, Lrr47, Cpsf73, Agpat1, Sqor, Dcps, Sps2, fax, PlexB, CG15011, Mis12, Sec63, mid, CG11790, CG8673, CG5815,
dpr17, Stoml2, tRNA:Trp-CCA-2-4, CG9018, Nt5a, mmy, RpS26, dor, jet, Spn77Bb, CG6178, CG32537, Aldh-III, CG3149, mld, CG30015, RpS5a, Roc2, Abca3, nonA, pre-mod(mdg4)-AE, ncm, TfIIS, Ephrin, CG8155,
CG7139, Sfxn1-3, SmD2, RIC-3, Chd1, CG17486, CG5043, Ns3, scny, ScpX, CG7379, fwe, dpr12, CG13248, Cul4, skd, Snx16, Pax, mir-14, Acyp, MtnA, Diap2, Lap1, Epp, Trp1,
Aduk, Pect, Ncoa6, sqd, cta, Tsp96F, Gdi, ph-p, bdg, snoRNA:Psi28S-1175a, Ntmt, CG5104, dpr20, CG6083, CG3663, Coa7, Sry-alpha, shu, fd96Ca, CG8159, CG10931, oys, CG11357, lace, CG14657,
CG9737, dgrn, cpx, CG32452, LSm3, Ogg1, Xrp1, CG4806, Pomp, Fili, Sap-r, Tsp3A, Ada2a, CG32432, htt, Kap-alpha1, mRpS10, Taf8, kst, CG9992, CG13300, CG6254, miple1, Ifrd1, CG17068,
Cp110, apolpp, CG10914, Syx5, CG7408, snama, Khc-73, pAbp, Chrac-16, Hmx, Nopp140, jagn, CSN6, SPR, caps, CG32280, p38a, Ugt316A1, Pask, Kcmf1, FIG4, snz, rho-6, wcy, Ric,
Roe1, Srx, Sf3b6, UQCR-C2, ScsbetaA, MED10, pps, Hsc20, mim, CG11883, dgt5, CG43658, CG13344, tnc, CG5592, CG43346, sicily, borr, JhI-21, lncRNA:CR44589, epsilonCOP, CG32573, CG5114, CG4627, Coq3,
CG31388, BicD, DZIP1, CG4119, Arf4, CG7083, Ak3, kraken, Fnta, mfrn, CG14440, asRNA:CR43833, Naa15-16, CG31886, CG17568, mRpS18A, ATPsynC, Jupiter, CG4972, CG8915, MED1, Rip11, CG32100, RpS7, JTBR,
Usp2, bun, CG6567, gogo, FBgn0030294, Cpr62Ba, Trs33, Uvrag, Eph, ast, CG11839, heph, Rox8, CG42404, asRNA:CR43629, spag, CG13096, larp, NitFhit, rho-4, Lis-1, BNIP3, ea, FBgn0032361, mRpL22,
Mvl, CG5056, Odj, Sras, sloth1, CCT8, Hmt4-20, oc, Tti1, lncRNA:CR30055, p24-1, CG8064, FBgn0001981, CG45084, lncRNA:Hsromega, lncRNA:CR46336, plum, Tsp97E, CG13907, CstF64, Socs16D, Actn3, Cals, Snr1, RpL27,
CG8860, CG3764, CG10863, Proc-R, Shawn, Rrp1, CG15601, Dpit47, Btnd, BORCS6, Cbp80, lncRNA:CR45240, Stat92E, CG17187, rdx, Rgl, Ir60b, su(sable), AMPdeam, Nup98-96, eEF5, bug, CG13032, eIF2Balpha, mRpS2,
CtsL4, Np, IKKepsilon, omd, Task7, Vsx2, wuho, lncRNA:CR45347, CG8892, lncRNA:CR44499, retn, CG17977, Ptpa, asun, fs(1)N, ksr, CG7536, slmo, Rab2, CG4404, CG5885, Nup62, tRNA:Ile-AAT-1-4, pon, mTTF,
CG3909, ND-19, fln, Nup153, Ars2, CG9630, CG10479, CSN4, UGP, Lamtor4, Lamtor5, RpL11, sktl, eIF2Bbeta, CG2794, IFT43, Hrb87F, CG18428, Wdr59, Mondo, CG15098, CG3226, Ugalt, Flad1, Got2,
Sec10, sced, CG42391, CG8520, tank, CG8195, Trf4-1, Adat1, ox, Ptth, Myo95E, trol, CG12395, Or67b, FBgn0262511, SMC2, ix, bab2, msk, dpr16, CG14535, L2HGDH, VhaPPA1-1, CG7071, Syp,
CG8818, CSN7, stv, Pino, Asap, ppk29, Edem2, Sox102F, S, Ras64B, UQCR-14, BubR1, dock, Mov10, MFS17, CG12121, Cse1, nmdyn-D6, CG14024, CG8036, CG14610, CAP, Mcm5, Nup75, CG8620,
RpS4, Gk1, Rbfox1, dan, Ge-1, CG2162, CG42795, cuff, CG9674, Su(H), crim, Tmep, CG11779, l(2)37Cd, CG11617, Tmtc3, SERCA, Oga, Su(dx), Prosbeta2, CG3817, CG10338, ftz-f1, lolal, alphaTub84D,
CG15914, mtd, indra, Polr1E, ItgaPS5, CG3223, lncRNA:CR44986, Ubr3, IntS12, SerT, CG10462, RIOK2, Got1, JMJD6, CG10949, asf1, msl-3, CG10584, CG3735, DopEcR, phr6-4, CG18273, Not3, Pi3K68D, CG9213,
mir-2496, scramb1, Mgat3, HemK1, CG33217, FBgn0260441, ND-MNLL, CG30467, CG10265, Ziz, Pdk1, SdhC, CG5986, CG9166, Top3beta, CG11089, SecS, Chchd2, tHMG1, Myd88, CG5758, CCT3, Axn, Rich, CG16868,
CG3308, CG2841, hop, Rpi, Eogt, Ctl1, Zif, cav, Su(Tpl), Prp39, mir-318, Prx3, lncRNA:acal, Prosalpha6, Adck1, Rab10, Rlip, CG2811, mRpL47, side-II, CG32249, CG10089, ReepA, how, l(2)dtl,
CG11180, Psf3, mIF3, Adar, na, CG13392, MED21, CR15345, lncRNA:CR42549, asRNA:CR44368, Mtmr6, CG14721, asRNA:CR45925, Argk2, Cog3, CG8060, CG33298, Enoph, pre-mod(mdg4)-J, CG7065, DAAM, CG1265, Surf1, Rpp21, Pdha,
Caper, NaPi-III, CG9328, Fas3, Saf-B, Rab30, snoRNA:Me28S-C3227a, CG11360, GstZ2, CG46339, CG10164, scyl, nAChRbeta3, Syx13, La, Cyp40, Pgls, CSN1b, Tango9, Sod1, Cip4, CG11454, Cdc16, CG11052, drk,
CG11583, mio, Alg7, Fgop2, Nedd4, CG11723, Skp2, CG5087, robo2, CG13018, Nf-YB, fs(1)h, Ptp69D, FBgn0028974, Gdh, asRNA:CR44793, dpr2, CG32590, Tgt, HPS1, CG42304, Xpd, snoRNA:291, NANS, Atg1,
mats, Rpe, Lcp9, tsr, Dad, Lrpprc2, CG9727, Ca-Ma2d, PIG-F, lap, Cdc7, msd1, Cep97, Fdx1, l(1)G0004, tgo, lncRNA:CR43280, PGRP-LA, Pus1, CG7945, lncRNA:CR44034, bsf, CG4839, sano, CG17544,
mRpL14, CG4707, osi, side, snoRNA:Psi28S-2949, CG3420, eIF4G1, hth, mst, lncRNA:CR45358, eIF3h, Kebab, Ccdc114, Sirt4, CG9643, Vps60, CG9932, Kmn1, Lipt1, eIF3m, PTP-ER, Sec22, mei-41, l(1)G0289, stl,
CG2202, spn-B, Vps13B, lin-52, CG15025, Dora, Elys, l(3)76BDm, Ipo9, THADA, Dp1, CG13876, CG7556, brp, CG11145, CG10343, egg, MICU1, lncRNA:CR44762, Tmem214, B-H1, mTerf3, Bap111, CG11127, CG8435,
CG33228, RASSF8, ocm, B-H2, CG4390, AP-2mu, Snx17, eIF4A, CG1486, CG7011, CG5543, Slimp, CG11382, rl, Srlp, CG33062, Men, Lasp, Fis1, Pez, Vav, CG33981, Tango5, UQCR-C1, CG31510,
Nedd8, Orc4, CG32262, CG3198, Fancd2, CG5569, BTBD9, Hs6st, Cad74A, tty, SrpRalpha, Drat, Mtpalpha, CG4709, Trmt112, sti, mRpS26, P32, mod, POLDIP2, Gr63a, CG1360, RpS10b, I-2, didum,
puf, Ranbp21, hd, mei-S332, CG15602, EMC8-9, CG7781, ana2, CG14223, moi, Crtc, CG7049, CG1750, MED7, bol, CG13029, CG9107, Elp2, GAPcenA, CG2063, Tmtc4, PICK1, Rbp6, pre-mod(mdg4)-X, unc,
Ptip, asRNA:CR44381, tsu, snoRNA:Me28S-U1848, Hap40, Mco4, aop, Hacl, Buffy, Veneno, Hr3, rgr, chif, DPCoAC, CG3294, run, asRNA:CR45479, CG10077, CG14435, Lamtor2, CG4615, asRNA:CR43809, Elk, Dhx15, Apt1,
CG4328, Sws1, RhoGEF4, CG34183, OstDelta, Rdh, CG9231, CG30344, Dim1, CG34370, lncRNA:CR33987, Fancm, Clamp, IleRS-m, CG13760, Elp3, e(y)3, PolrMT, CG33465, lobo, mys, armi, CG8908, CG15012, ro,
lncRNA:CR45634, nAChRalpha5, lncRNA:CR43242, CG16711, Brd8, ari-1, Spase12, CG42588, jp, CG4968, CG9839, PIG-T, Sgt, ens, CG13077, CG8788, CG15525, CG6983, lncRNA:CR46003, ND-AGGG, chm, Tim23, stet, Su(fu), RpL7,
Irbp, Sec31, CG34290, Sf3b3, lncRNA:CR43241, NFAT, Atg14, CG9393, tay, Nasp, IFT57, SCOT, Uba4, spi, SppL, Smg6, unc-4, TSG101, CG13995, Shark, CG9667, PIG-X, Wdr62, tRNA:iMet-CAT-1-4, CG4743,
CG9154, cpo, mir-34, CG42697, polo, Chrac-14, ZnT63C, CG4951, CG9945, CG12253, CG31743, PMCA, Mcr, MSBP, tex, CG13326, CG17078, Mef2, CG30156, ogre, pch2, cdi, dhd, Rpn7, CG5746,
RpS30, Atg6, gcm, Delta, dpr3, pre-mod(mdg4)-AB, HSPC300, Rab23, Set1, Gbeta13F, CG32301, CG10669, TfIIA-S, CG13220, Aps, Hmbs, Use1, wfs1, Eps-15, CG1637, Myo31DF, ktub, Lam, otk2, CG3156,
EMRE, PTPMT1, CG12849, tum, CG34315, CG7166, asRNA:CR45520, senju, CG6607, CG11257, Sf3a2, ras, lncRNA:CR41257, Tomosyn, FBgn0264751, CG4174, Vta1, CG5065, CG17754, Dolk, Mid1, Acadvl, Fas2, mir-9380, psq,
fsd, mdu, CG5776, mRpL17, CG10433, CG42381, or, CG1354, CG31249, pre-mod(mdg4)-W, for, RpS19a, sNPF, Wsck, CG42375, CG5445, Spase22-23, CG32814, Hnf4, snoRNA:Irbp-a, Nacalpha, crc, Pits, CG17734, CG8814,
Vha14-1, CG43867, TAF1C-like, CG31100, Srpk79D, CG1316, Paris, Setd3, z, wwk, Tnpo, BEAF-32, Graf, ctrip, mew, mbt, KaiR1D, CG10340, vnd, aus, Dph1, CG14210, betaGlu, CG1142, Cyfip,
Sf3b2, Mesh1, CG3634, Dic1, CG10151, Syt4, pnt, vas, tRNA:Ala-CGC-1-2, gdl-ORF39, Dop1R2, asRNA:CR46093, spd-2, AIMP1, GckIII, nanos, Dredd, CG7728, CG1824, CG43163, CG9536, ATP7, dac, CG34126, Rx,
CG17328, Eip75B, CG31076, CG6724, PpV, Nadsyn, CG8389, CG4942, FBgn0010812, Polr2A, Tapdelta, Dus1, Mer, CG3793, trv, CG3335, pre-mod(mdg4)-E, flw, CIAPIN1, Dro, Creld, CG12702, Ttc19, PolA2, ChAT,
Osbp, arx, CG3548, Idh3a, CG8950, Taldo, asRNA:CR42547, Ddx1, CG18659, alpha-Man-Ia, CG10646, CG14860, TBPH, udd, strat, CG14130, pre-mod(mdg4)-I, obe, CG42497, Ilp5, PGAP1, CG5068, Herp, r2d2, CG9886,
CG11436, Tsr1, cos, RhoGAP1A, Uev1A, Ubr1, Dbp45A, DnaJ-H, Manf, CG4168, tai, l(3)05822, meigo, arr, trc, CG13123, mRpS14, Aptx, fz3, lncRNA:CR45352, Wbp2, lncRNA:CR44392, Cep135, Mtch, Tao,
Noa36, Cdk4, CG12768, CG8839, CG3038, lncRNA:CR44506, Fbw5, Dscam1, DIP-theta, Atox1, GCS2alpha, Cpes, CG15435, CG5292, snf, mnd, Alk, Cnx99A, CG1738, Daxx, wal, Echs1, simj, MTF-1, SerRS,
FBgn0033356, CG42495, wapl, COX7B, CG13287, bdwf, Irbp18, CG7156, Syx7, pst, CG18262, CG5339, Atg18b, snoRNA:Me18S-C1366, CG4036, ATPsyngamma, CG32544, CG13501, Krn, Rcd1, FBgn0029899, piwi, Nt5b, CG10543, CR14798,
CG11906, Bet3, CG4658, hpRNA:CR18854, SREBP, CG17636, AP-1sigma, wgn, mir-4949, CG12728, Arv1, TfIIB, CD98hc, CG10581, drosha, plu, CG17721, lbe, YME1L, PNPase, Doc1, CG33111, mad2, aurB, asp,
ana1, spartin, CG12379, CG4596, AspRS, CG12698, SdhA, gus, CG5355, Gint3, sff, CG9581, ACXD, DnaJ-1, Lint-O, ArgRS-m, sut4, Lrrk, S1P, CG5080, Eo, CG10055, lncRNA:CR44842, Cirl, Ctr9,
Vps4, Hen1, CG18596, Pabp2, CG5793, lectin-28C, mdlc, CG30122, CG14969, lncRNA:iab8, snoRNA:Psi18S-1275, Nca, Hr78, CG13390, Galk, ash1, CG10333, lncRNA:CR43651, CG3500, lncRNA:yar, CG16888, bam, FBgn0086047, CG6094, CG8281,
pit, Or9a, Mctp, CG2061, CG10431, Atg18a, knon, pav, jef, CG7791, CG32264, CG18661, tRNA:Thr-AGT-2-1, CG8399, CG8833, jb, E(spl)m7-HLH, D19A, CG6230, RPA1, Pgm2a, CG1951, Non1, RpL32, del,
eyg, Sema1b, rush, Mkp, CG44002, sxc, CG2211, CG3040, CG30089, cnn, lncRNA:CR46258, asRNA:CR44841, Snoo, Alg11, ClpP, snoRNA:Psi28S-3342, CG6425, ap, ZnT35C, Su(z)12, RhoGEF3, CG33626, Pcif1, Mybbp1A, Syn,
Rab40, yps, CG13204, CG42748, lncRNA:CR45472, pr, RpL34a, CG1024, Rad60, yrt, lncRNA:CR43718, asRNA:CR44367, SWIP, mge, Nup50, Tom20, CG31636, CG6231, Sting, CG13585, CG7601, gsb, dmt, RhoU, CG7739,
Nop17l, CG32428, CG33695, ninaG, snoRNA:Me28S-A774b, Men-b, CG17816, MYPT-75D, CG8003, sstn, CG6712, lncRNA:CR45478, DIP1, tw, CG3894, PRL-1, Nup205, CG45100, MFS15, CG13185, pths, Boh2, CG16863, CG9626, CG8939,
Septin4, NC2alpha, Kdm4B, CG13742, Tes, Unc-115a, Tango2, Ccm3, DhpD, sra, CG6984, CG33155, Ddx56, Ttc7, tun, Cad96Cb, lncRNA:CR46085, CG15236, TpnC73F, U2A, Rbsn-5, CG8613, RpL19, CG34313, rsh,
5-HT1B, beat-IIa, CG3706, nuf, Fign, gzl, TBC1d7, CG42402, Plzf, CG5828, frtz, mthl14, CG6340, eIF5B, Stim, Hr96, p120ctn, CG34210, CG9578, Upf2, lncRNA:CR44809, Dtwd2, mRpL3, CG4286, mir-308,
stmA, CG13893, EMC6, ara, mRpS25, CG32554, CG5509, CG3815, CG12817, toc, CG33120, Taf10b, CG11696, CG13698, FBgn0265191, scramb2, ssp3, Hibch, tub, CG11151, Dhps, Hsf, CG4678, CG6044, fry,
Klp31E, CG11638, porin, RpL10, Nbr, Wnt5, spas, Cox11, FBgn0038639, hyx, RpL18, Pld3, CG11608, ppk5, asRNA:CR45257, CG33514, AGO1, mthl1, ALiX, Alg13, Rrp42, RpL29, CG9175, Vps24, eEF1delta,
CG14220, ACOX1, lncRNA:CR44103, CG34203, Egm, Toll-7, vers, kek1, RpS8, TM9SF3, MEP-1, Ntan1, lncRNA:CR43686, ct, Mpp6, Cep164, CG17600, CG7974, stas, hiw, Pif1A, CG31457, fab1, AP-1-2beta, CG15814,
Prx4, CG4360, CG14322, lncRNA:CR44517, CG43850, MKP-4, CG7137, Syt1, U4-U6-60K, Fie, CG2540, Nuf2, Polr2I, Parp1, Rassf, CG14864, Fkbp12, Chc, FBgn0001974, rtv, klg, Dh44-R2, eve, JMJD4, Nup35,
CG42322, CtBP, CG32767, CG15120, FBgn0039450, CG8249, RpL31, Cds, CG3652, csw, nmo, CG7632, alphaSnap, PIG-K, Herc4, Pi3K21B, BCAS2, CG3163, mino, Tasp1, Vha68-1, CG11123, Pgant6, CG10444, Sulf1,
Tsen2, CG7857, nudC, CG10898, mtsh, SCCRO3, CG12118, CG9705, geminin, unc-13-4A, p38b, Wee1, Gyc76C, CG12129, CG14135, CG2993, CG13599, CG8366, RabGGTb, Uhg5, His3.3B, Dek, CG43102, Fit1, Psc,
asRNA:CR45142, Kdm5, E(z), CG6333, CROT, FBgn0265434, Sec61alpha, wech, Cog6, CG6325, bs, Hmt-1, Dus3, numb, FBgn0261353, vg, CG32856, snoRNA:Psi18S-1086, rod, neb, Mgat4a, tRNA:Trp-CCA-2-6, Hacd2, brat, asRNA:CR45009,
Cul1, CG9286, CG43795, CG14252, mRpS23, FBgn0082953, ND-13A, GstO2, MFS3, CG11597, mei-W68, grp, PolE2, CG17141, snoRNA:Psi28S-2444, disco, hob, CG17202, RpS19b, Bin1, FBgn0260388, snoRNA:Me18S-A469, DIP-epsilon, CG10510, ckn,
CG7420, CG32202, MCU, gdl, NetA, milt, alc, Alr, dmpd, gek, CG30289, Iswi, rno, cad, CG5913, CenG1A, CG1271, CG11247, ERp60, Eaf, retm, beta'COP, Drsl1, da, Nf-YA,
MED14, PolE1, CG3448, E2f2, CG13667, CG4230, CG9776, CanB, Nrx-IV, CG8927, CG4882, fs(1)Yb, CG8679, CG16935, CG34164, P5CDh1, CG3594, CG15356, Smg5, nSMase, EMC4, grau, Pfdn5, cic, smid,
CG32638, Frl, CG2519, CG18528, CG34408, Tak1, l(2)37Cb, TrxT, uno, Galphai, Hel89B, rumi, CG17002, CG32161, NTPase, Rpp14a, CG7824, mRpL27, Sfxn2, Tis11, Nepl16, mRpS24, Dip-C, Smyd4-4, CG33932,
CG12054, Ets97D, CG14270, CG5946, Hsp67Ba, CG14561, CG14805, Neos, Polr2D, RhoBTB, pod1, Rilpl, Pka-R1, CG30484, HDAC6, amon, VAChT, wdn, Dbp80, hzg, D1, CG17490, Appl, RpL9, VhaM9.7-b,
lbl, eIF2alpha, l(1)G0469, CG15375, Rbpn-5, Sgf29, CG10859, Neb-cGP, Fitm, gammaTub37C, Uba5, Art3, Sik3, Ubqn, Vha68-2, Aef1, CG3107, NdufV3, CG1663, frc, Mp, Tpi, VGAT, CG5004, Btk,
Amph, CG1764, CG12877, fwd, CG10494, alph, pre-mod(mdg4)-T, CG13605, lmgA, Kr-h2, gish, Cht8, RpL22, kug, Miro, PhKgamma, CG5611, CG8314, CG15930, salr, SNRPG, insb, CG34229, CG6766, FBgn0265189,
Rab3, Act42A, CG13623, Prosbeta1, Ufm1, ref(2)P, CG15514, Tpst, Axud1, CG5245, CG18809, l(2)k09022, 5-HT1A, HtrA2, unc-119, Ent2, l(3)73Ah, lncRNA:CR45670, vih, botv, vlc, cm, CG9663, Rpp20, Nmd3,
Mcm6, beta4GalNAcTA, Lim3, Nap1, asRNA:CR45481, Klp64D, dod, eff, Rnp4F, Glut1, CG4069, Nf-YC, CG42512, mora, Kdm3, CG31798, RpL6, Gprk2, SCCRO, Agpat2, Sil1, Pc, Max, Dgkepsilon, CG10353,
CG14186, CG5098, Fdx2, Mi-2, CG8372, CG9784, mRpL12, CG14275, dome, qkr54B, CG12659, CG42613, Aven, ptc, CG33647, Ptp61F, fzr, egl, asRNA:CR44866, l(3)72Dn, Polr3B, RpL7-like, CG10413, dpa, lncRNA:CR45602,
asRNA:CR44989, CG1677, CG44286, Exn, CG1227, Lac, Ir48c, mor, CG44001, tRNA:Tyr-GTA-1-7, Prp6, Pgd, CG9795, GatB, CG12531, CG32263, SLIRP1, asRNA:CR45874, Mfap1, CG6700, krz, CG16953, ND-49, unc-104, CG43689,
RpS14b, Abd-B, Argp, bru3, Rtc1, ome, CG10492, tth, tRNA:Ala-AGC-2-8, Msp300, Mgat2, Dhpr, Uch-L5, CG3919, B52, Snup, Rcd-1, CG13228, Jon65Ai, Eip74EF, dtn, Sos, VhaAC45RP, CG32536, ihog,
Ggt-1, CG3862, CG17855, CG4537, CG4598, CG10555, Itgbn, Pif1B, swm, Gem2, Syngr, CG43367, Cnep1r2, Hml, Cyp4ae1, Arl8, CG32409, Rrp45, Sec8, Sptz, Tbce, Dip-B, CG3529, CG15160, COX7C,
swa, hebe, Rabex-5, CG6885, CG12093, glu, RpS21, CG3430, Tim17b1, Pde9, Oseg1, jeb, CG4318, e(y)2, klu, FBgn0285962, CG10631, Prp19, asRNA:CR44293, Tmem43, CG1603, tj, Rab39, Chchd3, CG34200,
rin, CG9300, Gbeta5, caly, PolG2, His4r, UbcE2M, EMC3, luna, gammaTub23C, hts, Ts, grn, Arfip, Dph5, CycB, CG9114, CG12194, Su(z)2, mal, AQP, coro, CkIIbeta, CG3556, Sf3a1,
dom, Prim2, elfless, CG13365, vvl, lncRNA:CR44543, CG13409, CG7872, Unr, RN-tre, Act5C, CG43191, gol, mRpL13, CG5902, Treh, CG15073, CG10747, CG16974, CG6656, CG18170, Ype, cnc, CG3309, Vha13,
Glut4EF, tho2, Pten, snoRNA:Or-CD8, svr, CG43886, CG13707, Fem-1, bark, tRNA:Pro-TGG-1-5, Ntf-2r, Ppat-Dpck, Eglp4, CG14194, sordd2, velo, Snx27, Sox21b, lncRNA:CR43765, vig2, geko, Acn, EMC7, Sodh2, su(w[a]),
mahe, MESR6, CG11085, Atg2, Pex13, AttA, CG4511, Uqcc1, Ufd1, CG5726, Lon, eIF2Bepsilon, vig, FBgn0259700, tinc, CG1172, dikar, DCAF12, CG12010, AcCoAS, CG1575, CG11655, CG5787, PolI, Naxe,
Tsc1, CG3036, Nlg3, CG15386, CG8289, CG44153, Aos1, Vlet, Opbp, Rrp40, mRpS17, CG7849, Nin, bi, mnb, inc, plx, Uba3, CG31279, CG32808, IntS10, HIP-R, Prx6a, RabX4, CG5664,
CG18048, Rnf11, tyf, fray, CG5346, haf, CheA56a, CG7518, CG3356, Rad51D, Exo84, pasi2, CG4975, CtsL1, RagA-B, GstE10, mIF2, mir-3643, CG12375, Lipt2, Scgbeta, chk, RhoGAP19D, ey, ttm50,
wmd, UQCR-Q, Det, lncRNA:CR44206, dnc, Atx2, PIG-Q, Sec3, CG15824, COX6B, GlnRS, CG10366, CG13603, HDAC11, tbrd-3, pkaap, CG14853, RpL21, CG7484, lqfR, Polr1H, CG43293, lncRNA:CR45433, CG8475, IM18,
Cdc42, lola, CG14414, CG4338, slim, CG12541, mirr, Hira, SNF4Agamma, CR45315, CG2246, mir-966, apt, CG7029, Rpt3, ck, CG5937, DIP2, Reck, sax, N, C3G, CG10927, trsn, Brd7-9,
Cnx14D, CG31229, CG14621, CG7322, mRpL53, CG8441, Plp, RpLP2, lncRNA:CR44294, CG8401, Fs(2)Ket, FBgn0051713, Jon25Bi, tRNA:Ala-CGC-1-3, CG4629, CG4502, CG14244, stx, sno, ND-B8, CG17207, park, Patj, sncRNA:204, nemy
